Organism: Schizosaccharomyces pombe
Source: PomBase single-locus phenotype annotations

Genes whose perturbation gives this phenotype (1):
- ate1 (arginine-tRNA--protein transferase): ate1delta (deletion, cell growth assay) PMID:32435206

Phenotype: sensitive to histidine
A phenotype observed in the vegetative growth phase of the life cycle in which cells show increased sensitivity to histidine. Cells stop growing (and may die) at a concentration of histidine that allows wild type cells to grow.
Identifier: FYPO:0007461
Synonyms: hypersensitive to histidine; sensitive to histidine during vegetative growth
Parent terms: is a increased sensitivity to chemical during vegetative growth
